# GO0003841 1 acylglycerol 3 phosphate o acyltransferase activity

Organism: Homo sapiens
Source: miEAA, miRWalk GO mature

microRNAs (26):
hsa-miR-1-3p, hsa-miR-100-5p, hsa-miR-1226-3p, hsa-miR-124-3p, hsa-miR-1260b, hsa-miR-149-5p, hsa-miR-155-5p, hsa-miR-15b-5p, hsa-miR-16-5p, hsa-miR-181a-5p, hsa-miR-18a-3p, hsa-miR-192-5p, hsa-miR-193b-3p, hsa-miR-19b-3p, hsa-miR-218-5p, hsa-miR-24-3p, hsa-miR-26b-5p, hsa-miR-30a-5p, hsa-miR-30c-5p, hsa-miR-335-5p, hsa-miR-375-3p, hsa-miR-423-5p, hsa-miR-7-5p, hsa-miR-744-5p, hsa-miR-877-3p,
hsa-miR-92a-3p
